Charcot-Marie-Tooth disease type 2A2A
Saccharomyces cerevisiae S288C, Alliance of Genome Resources disease annotations

A Charcot-Marie-Tooth disease type 2 that has material basis in heterozygous mutation in the MFN2 gene on chromosome 1p36.22.

Identifier: DOID:0110155
Synonyms: autosomal dominant axonal Charcot-Marie-Tooth disease type 2A2; autosomal dominant axonal Charcot-Marie-Tooth disease, type 2A2A; CMT2A2A
Parent terms: is a autosomal dominant disease; is a Charcot-Marie-Tooth Disease Type 2A2
Evidence codes: IEA electronic annotation; IMP mutant phenotype; ISS sequence or structural similarity

Associated genes (1):
- FZO1 (mitofusin): implicated, IMP PMID:37416455; ISS based on MFN2 (Hsa) PMID:37416455 | implicated via orthology, IEA based on MFN2 (Hsa), Marf (Dme), Mfn2 (Mmu)
